Organism: Homo sapiens
Source: Harmonizome dataset HMDB Metabolites of Enzymes
Set type: metabolite
Association: protein-metabolite associations by manual literature curation
Measurement: association by literature curation

Genes (108):
AGK, AKAP13, ARAF, ARHGAP29, ARHGAP45, ARHGEF2, ARHGEF28, AWAT1, AWAT2, BRAF, CDC42BPA, CDC42BPB, CDC42BPG, CDIPT, CDS1, CDS2, CEL, CHPT1, CIT, DAGLA, DAGLB, DEF8, DGAT1, DGAT2, DGAT2L6,
DGKA, DGKB, DGKD, DGKE, DGKG, DGKH, DGKI, DGKK, DGKQ, GAL3ST1, GMIP, KSR1, KSR2, LIPC, LIPE, LIPF, LIPG, LPL, MOGAT1, MOGAT2, MOGAT3, MYO9B, PCYT1A, PGS1, PITPNM1,
PLCB1, PLCB2, PLCB3, PLCB4, PLCD1, PLCD3, PLCD4, PLCE1, PLCG1, PLCG2, PLCH1, PLCH2, PLCZ1, PLEKHM1, PLEKHM3, PLPP1, PLPP2, PLPP3, PNLIP, PNLIPRP1, PNLIPRP2, PNLIPRP3, PNPLA2, PNPLA3, PNPLA4,
PRKCA, PRKCB, PRKCD, PRKCE, PRKCG, PRKCH, PRKCI, PRKCQ, PRKCZ, PRKD1, PRKD2, PRKD3, RAF1, RAPGEF2, RASGRP1, RASGRP2, RASGRP4, RASSF1, ROCK1, ROCK2, SGMS1, SGMS2, SLC27A1, STAC3, TNS2,
TRPC3, TRPC6, TRPC7, UNC13A, UNC13B, UNC13C, VAV2, VAV3

Set: DG(20:1n9/0:0/20:4n3)
Link: http://www.hmdb.ca/metabolites/HMDB56230
